Organism: Homo sapiens
Source: Harmonizome dataset HMDB Metabolites of Enzymes
Set type: metabolite
Association: protein-metabolite associations by manual literature curation
Measurement: association by literature curation

Genes (34):
APOA1, APOA4, APOA5, APOB, APOC3, APOE, CD36, CEL, CES1, CETP, CPT1A, CPT1B, CPT2, DGAT1, DGAT2, LIPA, LIPC, LIPE, LIPF, LIPG, LPL, MGLL, MOGAT1, MOGAT2, MOGAT3,
MTTP, P4HB, PLB1, PNLIP, PNLIPRP1, PNLIPRP2, PNPLA3, PNPLA4, SLC27A1

Gene set: TG(16:1(9Z)/22:5(7Z,10Z,13Z,16Z,19Z)/22:5(4Z,7Z,10Z,13Z,16Z))
Link: http://www.hmdb.ca/metabolites/HMDB49021
